microRNA set: RP1-121G13.3
Species: Homo sapiens
Database: miEAA, NPInter mature

microRNAs (2):
- hsa-miR-129-5p
- hsa-miR-338-3p
